Organism: Homo sapiens
Source: ChEA3 tissue library, circulatory
Content: genes co-expressed with the factor in samples of this tissue

Co-expressed genes (300):
RGL4, PRKN, FLACC1, IMMP1LP2, RP11-206L10.8, RP11-490K7.4, GZMM, ADGRG4, XX-CR54.1, COX4I1P2, FRMD1, BEST2, RFX4, OR8S1, AL138479.3, KBTBD8, ZNF101P2, CTC-559E9.6, SIRPB3P, ALK, ABCG5, AL355480.3, AKR1C7P, RP11-122C5.2, COX7CP1,
ARMH1, CYCSP46, PROX2, FMO4, RP11-369K16.1, SMPD4P1, CCT4P2, TSPAN32, FCER1A, OTUD7A, AF165138.7, RP11-829H16.5, MRPL37P1, RP11-666A8.11, RP11-178C3.6, TP53AIP1, TRAV18, CELA2A, EEF1A1P39, S100A8, CCL19, ARSF, PINLYP, ATP13A5, CYCSP55,
CCL15, USP9YP3, VWA7, MRPS21P3, CD1C, RPL21P23, RP11-478C6.4, CXorf65, MIA2, EIF1P4, RAD1P2, SERTAD4BP, RPL21P40, CFAP52, CLECL1, HIF1AP1, RP11-537I16.2, AC011816.1, RP11-144C15.1, FXYD7, AC105052.1, HNRNPA1P3, CTLA4, FPR2, TRAJ26,
HPCAL4, TBCAP3, TMEM210, OR5K2, RP11-161H23.8, RP11-753C18.8, RPL12P30, TRAV26-1, TRBV14, IL27, HSPE1P18, CTD-3141N22.1, FAM209B, SUMO1P1, HPGDS, TRAJ53, FLJ42102, AC254995.1, RP11-108B14.4, AC010150.1, RP11-104C4.6, RP3-323K23.3, RP11-767N6.2, RP11-640N20.1, SNX31,
RP11-454H13.1, PABPC1P5, GCH1, CYP2F1, ZNF585A, RPL30P1, AMZ2P2, CCNT2P1, APOOP5, RPL31P59, AC087651.2, CH17-262O2.2, RFPL2, AC096649.1, ENPP7P8, CATSPERB, CLEC4A, RP11-187E13.3, TRAV13-1, KB-1410C5.4, OFD1P13Y, RP11-328L11.1, RP11-77K12.7, TNFRSF4, CRIP1P2,
ARMC8P1, PDCD1, C9orf50, PABPC1P3, RP3-403A15.1, H2BW1, CTC-463N11.1, RP11-511B7.1, RP11-451M19.2, H2BW2, FGF21, AC090154.1, AC005086.1, AF277315.13, RP11-496H1.1, NSRP1P1, IPMKP1, AC093106.4, CTSG, RP11-764I5.1, MYL11, CTD-2017D15.1, RP11-439K3.4, LYLDT1, KRTCAP3,
IGSF22, RP11-318G8.1, CRIP1P4, ABHD17AP3, RP11-307O1.1, HIGD1AP10, RP11-356M17.1, PSTPIP1, RP4-539M6.18, QNG1, TMEM92, RPS29P6, AC208162.1, AC225828.1, AC254847.1, GNL2P1, RP5-1053E7.2, RP11-216N21.1, AC006445.7, RP13-483F6.2, PES1P2, TNFRSF18, ASIC4, NIPA2P2, CYP2D7,
KRASP1, HRK, SP140, AC006445.6, RP11-402K9.1, ZNF81, RPL7AP12, RPS29P13, FAAH2, RPL38P4, ZNF165, AC015977.5, TRGV3, RP11-249C24.12, AC005517.3, RP11-262M14.2, RP11-290D2.5, RP11-365O16.1, RP11-577H5.1, SEPTIN7P3, PAX3, RP3-437C15.1, SLC6A11, RP11-5N11.1, RP4-612B18.3,
AC107081.1, AL121657.4, FGF22, CASP16P, FAM153A, RP11-25H11.1, IGDCC3, OR10AE3P, RP11-321A17.3, RP11-34P1.4, DOK2, AL353898.1, EIF5P1, TRGVB, RP11-164N20.2, HNRNPA1P68, RP11-344N17.11, CFAP96, EIF1P5, AC104843.4, LPAL2, SMIM1, RP11-366L18.1, RP11-209A2.1, RAC1P1,
RP11-402J7.2, LGALS2, FRG1KP, CYP2W1, RP11-436J20.1, RPL34P33, RP11-734C14.2, ZDHHC4P1, CYP4F30P, AIPL1, SNRPGP1, RPL36AP53, RP11-641C17.1, RP11-504P24.5, AC005786.3, ZAP70, RPL23AP8, RP11-490D19.8, RPL21P42, AC068538.2, AC083863.5, RP11-259P15.1, TBX19, RP11-254B13.4, XXBAC-BCX105G6.12,
TPTE2P1, RP1-6P5.2, ANKRD18A, FMO3, CTD-2583A14.1, RP11-363H12.1, TRAV12-3, AC073551.1, IMMP1L, OFD1, SAXO5, RPL21P107, HLA-DRB2, ZNF701, DYNLL1P6, ELOCP32, SLC25A41, FUT6, RP11-66N5.2, TRAF6P1, RP11-654E17.2, CRTAM, OTOG, RP11-157L10.1, RPL36AP6,
TAGAP, RP11-270C12.3, SLC22A20P, RP11-57G10.1, MYO1G, CARM1LP, RP4-736I12.1, RP11-124G5.1, NIFKP3, RP11-193F5.4, RPSAP24, OR1J1, RP11-347C12.1, RPL35P8, ARL4AP1, RP11-631M6.2, ALG10, NPM1P2, NDUFB4P9, CTC-550B14.1, CFHR3, RP11-497K15.1, RP11-510M2.7, C3AR1, AC004824.1

Transcription factor: ZNF274 (zinc finger protein 274)
